# MBD4 (methyl-CpG binding domain 4, DNA glycosylase)

Organism: Homo sapiens
Source: ChEA3 tissue library, prostate
Content: genes co-expressed with the factor in samples of this tissue

Co-expressed genes (300):
EXOSC9 RIOK1 DDX46 ING2 CWC27 RPF2 ENOX2 HDDC2 CCDC59 TMA16 RPL35A CENPK NDUFS6 COPS6 SRP72 MXD3 SDAD1 CCDC174 SMC3 FRG1CP SNRNP48 ECE2 NUCLEOLIN DALRD3 NR2C2AP
CCDC34 NSA2 FIP1L1 NDUFAF2 PIGX CTU1 MEA1 SUPT4H1 DBIL5P GINS2 AIMP1 E2F6 LSMEM2 DSN1 GCC1 PAICSP1 RSPH9 PRPF40A LSG1 SMDT1 TIMM8B TMEM223 ING3 NTMT1 SLC49A3
C17orf67 ALKBH4 C1orf35 RAB13 DHRS7B RPL23AP57 THOC2 DRG1 FOXP3 FRG1FP MRGBP IMP4 RP11-48B14.1 HMGB1P5 CWF19L2 SH2D7 ST13P2 RPL12P12 STK16 RP11-36C20.1 RP11-130L8.3 FUZ ISY1 SIX3 MGC2752
PTGDR2 MESD RP11-290O12.1 NENF MPV17L2 RPS26 ARL14EP DNASE2 RPL12P42 DND1 PECR AL592183.1 RP11-542C16.2 CCDC74BP1 PHKG1 STAG3L4 MIEN1 TIMM22 RMND5B RP11-692M12.5 TIMM13 YBX1P1 PPP1R27 YWHAEP1 SUN3
CCDC25 RP11-356M20.2 RP11-345J4.5 HMGB1P1 SIL1 DNAJC21 DGCR6 SRPK2P1 RP11-734E19.1 SPDYE7P LIN7B RPL5P9 ANAPC7 POC1A MED31 MRPS11 USP27X CD72 ST13P15 RP11-315D16.2 FAM133DP ZNF830 FRG1 SHC1P2 SLC25A17
DEGS2 SRD5A3 BRICD5 AC009950.1 DPP6 RP4-785G19.2 METRN RNASEH1 P2RY11 CCDC107 COIL TEKT3 GS1-309P15.4 NPM1P4 JMJD8 TREX2 KHK MIX23 GRK4 HS3ST1 TYW2 RPL23AP38 FOXH1 PSMD7 RP11-983G14.3
RP11-23E10.4 PSMD10P2 AIPL1 CTCF RP11-10G12.2 LIPT2 NR1I3 CABP7 AD000671.6 RPS8P10 GPATCH1 GP1BB CWC22 RNASEK-C17orf49 AC007192.4 B3GAT2 PGRMC2 MNS1 CDADC1 RP1-296G17.3 LL0XNC01-131B10.2 EME1 RP11-29H23.5 DGAT1 CREB3
ZNF771 TENT4B BAZ1A EIF2S2P4 ZNF257 CTC-484M2.1 RPSAP75 FAM110A SFMBT1 ALKBH7 RPL21P122 EIF2S2P2 SLC39A4 TTF1 NAA15 NOL8 GEMIN7 ANKRD19P HMGN1P38 NDUFA6 RPA3 GBP1P1 BAZ1B ORMDL2 GGTA2P
DNAJC17 SLA2 RP11-480O10.2 MRPL1 NAP1L6P CIMIP2A RWDD4P2 WBP4 EMILIN3 SLC25A48 DNAJC30 FAM221B PIGM DMAC1 RPL13A B3GNT4 RPL23AP31 GAGE1 SLC60A2P1 ARPC5L RP11-561B11.2 METAP2 RP5-928E24.4 RPL12P27 RP11-1081M5.3
EIF5A2 RBMX2 PDE6B RPL13AP6 PPP1R14D FDX2 ZNF600 FIBP TBCAP3 BNIP3P1 RAB24 BRD7P2 TM7SF2 POLR3K SEC62 FAHD1 RP11-434D2.9 EIF5B CTD-2192J16.22 RP11-90O23.1 EPN3 RPL5P12 HOXC9 SH2D4A GTPBP8
SURF2 OR8B6P MTND4P30 OR7E14P ABCF1 TOPORS GABBR2 DNAJC25 RPL12P13 PTMAP1 MPHOSPH10 RP11-113I24.1 ST13P3 CTC-260F20.3 FRG1EP MMAB PPM1N RP11-24B13.2 LYPD4 NSUN5 RPL31 QRSL1 CHCHD5 EIF5AL1 RP11-3B12.4
RP11-443I9.1 CRK OAZ1 CTC-479C5.12 NKAPD1 RP11-234N17.1 TRMT2A RSRC1 SRP19 KB-1027C11.4 RABEPK NPB RP11-701I24.1 GCNA CSTL1 ZNF414 RPL13AP3 SLU7 HADHA UQCC3 ESS2 RPL5P24 POLR2L RAD9A CIB2
